InVitro_Bild06_98genes
Homo sapiens, GeneSigDB

Supplemental Table 1e. Genes that constitute pathway signatures. beta-catenin

Tissue: In Vitro
Study organism: Human
Platform: affy_U133Plus2
Source paper: PMID 16273092, TableS1e1

Genes (83):
LARP4B, DUSP5, SRSF6, BAMBI, FOXQ1, GNG12, IL1A, SBSPON, CLN8, ATRX, FAM120A, PTHLH, KAZN, PLAGL1, RBM25, DYNC1H1, EPRS1, ARHGAP29, TAF1D, CYP24A1, HIPK2, FGD6, ASH1L, LUZP1, NEMF,
MAPKAP1, TMCC1, NRDC, KHNYN, CBX3, CHD9, ZNF532, SMC3, PER1, ZNF236, WASHC4, TRIM14, SMG1, RPL27A, SRSF10, SECISBP2, FERMT1, RPS11, SCML1, YTHDC1, KATNBL1, ARL5A, NCOA3, BOD1L1, ANKRD12,
SREK1, AXIN2, SORL1, PLEKHA1, KDM4B, KRTAP2-3, ZNF703, ZMAT3, PIK3C2A, NEK1, THOC2, URB1, ELF1, RUNX2, LRBA, NR3C1, FRYL, TOP1, RPS19, SCAF11, DDX52, LATS2, COL13A1, PNISR, PHACTR2,
VCAN, QKI, DHX36, TNFAIP3, FBXO11, ABI2, COL8A2, MED31
